hsa-miR-4672
Homo sapiens, Harmonizome dataset TargetScan Predicted Conserved microRNA Targets

Link: http://www.targetscan.org/cgi-bin/targetscan/vert_70/targetscan.cgi?mirg=hsa-miR-4672
Set type: microRNA
Association: target gene-microRNA associations predicted using conserved miRNA seed sequences
Measurement: association by computational motif search

Genes (683):
CEP70 FAM53B PEAK1 DIP2B STEAP2 UBR5 ZEB1 SPRED2 ANXA7 PTGER2 TLX1 GNAI1 MRPS23 PAFAH1B1 FAT4 RAB6B CEP350 R3HDM1 RGMB NREP WASF3 CLCN4 DVL1 PMP22 FOXL2NB
PCBP1 NOVA1 PRRG1 KLC1 TENM4 DCUN1D1 SAP18 PDLIM2 USP2 LIMK1 PEX11B ABCB5 PHF13 C1orf21 PTPRZ1 NAP1L2 FAM43A MTMR9 HOPX CELSR3 EAF1 PROK2 SEC61A1 GOLGA2 CSNK1E
UBE2K HERC2 CRKL ZNF148 HMGB1 SYT4 ZNF706 SP100 GLG1 PCLO ANKRD45 MAP3K8 CTXN2 MIPOL1 MAST2 TBC1D12 C6orf136 WDR43 CASK SLC35B4 DEFB118 PLAA FOXF1 CADM1 CSNK1D
GTF2I ADGRG2 CBLL1 RYBP NT5C1B DEF8 ABHD17B WDR26 SCN1A LMO4 ZZZ3 ANK2 FBXO11 SYT1 CDX2 SMIM17 HDAC1 PPP1CB LRAT PCMT1 ETV1 APLN MYRIP COLEC12 PPM1H
FZD1 BCL9 SLC71A2 CAMKK2 LSAMP VIPR2 SLC16A9 SNX30 TAOK3 FKBP3 FBXO21 UBAP2 TMEM67 ZFC3H1 PI15 ZNF385B PRPS2 RHOA FOXQ1 KPNA6 EDA DGKD RBFOX1 ZNF512 ATP2B3
PCDH18 HNRNPA1 HDHD2 SGMS2 PTPRD ATP5MC3 CPT1B IGF1R CAV1 AZI2 ETV5 CLCN6 ACSL3 NADK2 ZC3H7B MAP4K4 COL4A2 RBPMS2 ABCB10 ZC4H2 NGFR EBF1 DMD FAM53C CACHD1
KANSL1 HECTD4 PDGFRB DCK HIVEP1 NKX2-1 C5orf24 ARHGEF37 RNF145 NXPH2 RHOB RANBP6 DNM1L FAM76B TSHZ1 LRRC59 USP30 ZFTA TMEM64 PLAGL1 POFUT3 TSC22D2 M1AP LHFPL3 DCX
RUFY3 CAMK2D ADGRB3 RAB11FIP3 RBM23 SREK1 DPF1 CARD10 HMGN2 PLS1 UBE2D2 PLXNA4 SENP7 TAB3 EID1 SEZ6L2 GLDC WTAP LATS1 FUBP1 FSTL1 FSTL4 INPP5A WDFY3 ADAMTS15
ANTXR1 CALB1 NR2F2 RAPGEF5 PLPPR5 KCND2 DAGLA IKZF2 CSDE1 MXD1 SEH1L PPP3R1 MAGI1 PPP4R3B ZFX DCP1A UBE2E3 PDE5A NR3C1 PALM2AKAP2 DENND5B PBX3 PURB KSR2 TRA2B
CDKN1B SGIP1 ARID4B GP5 WDR7 RRM2 JAG1 SLC20A2 SOX9 TRIP10 ADNP ARPP21 CMIP KATNBL1 RAP1A PRR12 MME DPYSL2 SS18 SRSF2 APC TBX2 LRRTM4 ACSL6 TRIM66
LOXL2 AXIN2 JCHAIN CHIC1 SUSD6 RTF1 BEND4 PCBP2 ELAVL1 RFX4 RAB14 ADAMTSL3 JUN SASH1 CPEB4 ZFYVE1 PIK3C2B TEAD1 CDK19 LRCH2 SSBP2 ZNF703 ARL3 USP34 PABIR2
TMEM158 CACNB2 RAB6A ZNF652 KIF5B CCNI2 TRIB1 CTBP1 SPATA18 DOCK3 TBCEL IRF2BP1 GALNT18 GSE1 CNEP1R1 GABBR2 ULK2 PITX2 NF1 SMAP2 SLC6A4 BLOC1S5 RBM15 ZFP36L1 NUCKS1
BCL2L2 NALF1 KLF6 MAPK6 DNAJA4 MBNL1 GCNT1 PUM1 PGRMC2 TP53INP1 AKAP5 GRIN1 SLTM GLIS3 SETD7 TNS1 MAP1B HYCC1 LHX6 HINT1 USP25 DACT1 PTBP3 SETDB1 DYRK1A
CDC14B KLF15 ATXN7L3 EIF2AK4 KIF3B CORO1C CCNQ USP9Y FAXC GABRB2 SS18L1 RAB2A YEATS2 PMEPA1 GUCY1B1 ANKRD11 KHDRBS2 RAB11A CRLF3 PODXL EFNB1 NCOA4 KDM2A MTUS1 BUB3
ESRRG KIF5C ZMAT3 INPP5B PPM1D KAZN KCNQ3 PDS5A CUL4B JAG2 NWD2 PTPRJ TMED10 IRS1 SORT1 FOXP2 PWWP2A ARHGAP23 GRIA4 CPSF7 SEL1L GDNF OCIAD1 KIT GRHL1
PDE10A ERP44 MPDZ CREBRF SOX21 SYNDIG1 TNFSF10 SP2 ARHGAP35 MLLT10 NAB1 ERG28 RBBP4 AP2A1 PSD3 FLVCR1 GPR107 INO80D SKI FRMPD4 SYNGR1 TP53INP2 RNF157 CLMN COL4A1
ARNT2 PDPK1 ANKRD40 SRGAP2 RPS6KA3 OLA1 DLG2 GSK3A CAMK2A FUT9 ZMIZ1 FBXO41 UCK2 SEMA6D SKIDA1 KLHL14 MCU GRIK2 ABCA1 JARID2 VAPB MOSPD1 TBC1D10A MSL1 SLC8A1
PITX1 TMEM185A IKZF4 GORAB RNF216 INO80 MARCHF6 GLI3 LRCH4 PNISR STAT5A PAX3 ETV4 HDAC5 ARX KLHDC1 SINHCAF RLF PHLDA1 BAHCC1 UNC5C MGAT4A EYA4 SLC5A1 NRP2
KLHL3 MICAL3 CNOT6L HNRNPA2B1 FBXO45 ELMOD1 SEMA6C LMOD1 MAML1 SRSF1 KCNIP4 STK24 PPP1R8 PLPP3 ITGB3 FOXJ3 UBE2B CD81 TFAP2B GPBP1 USP9X SLC23A2 RTL5 ADGRL2 SP4
FUT8 PPP2R5D RBMS1 SRGAP1 SHISA9 ZMAT4 KDM5C ROBO2 YWHAE ABI2 FERMT2 POMGNT1 AMOTL1 ZBTB8B FRMD4A UBE2G1 KRIT1 HDLBP CRH SLC6A15 RAB1A PTGER3 TMEM108 WNT1 PPP1R16B
U2SURP HCFC1 ERBB3 AEBP2 DHX38 VSX2 SMARCA5 LINC02898 ZNF598 AGAP3 PTP4A1 LRRTM2 NEURL1B NSG1 CDYL2 NAMPT SLC4A11 DLGAP4 FZD4 WAC ADRA2A HMGN5 SRXN1 SRM ZC3H6
SYT6 GRB2 LCOR VPS13D PAM WNK3 SLC7A11 ASIC1 VTI1A SNED1 AFF3 PTEN TIMP2 ARHGAP11A EDEM1 RPP14 ZFHX4 TSHZ3 SHC3 BAG4 ADCY9 AKIRIN2 ARID4A SIKE1 ST7L
CEP85L RARA DLX1 NPNT EIF4H ELF2 TBC1D20 NTM SHB ZRANB1 TFAP2A TET1 RBM33 KPNA4 ICOS PDGFRA TIA1 LRP4 ADGRA1 ARID2 MTDH NLK TNPO1 PCGF3 SORL1
RUNX1T1 RBM12 PTBP2 TOX RALGPS1 RALBP1 APPBP2 CPEB2 H2AJ H3-3B KAT5 NYNRIN POU3F1 TGFB2 CPSF6 SPRED1 PLEKHA8 TENT4B SET DENND4C KBTBD6 NSL1 UBXN7 CYB561 CELF2
PJA2 SLF2 RLIM CDK5R1 NUS1 MEGF10 SMCHD1 PPM1A ASXL1 PACSIN1 ZNF618 IPO5 IRF1 ITPRIPL2 KCMF1 ARB2A GPATCH8 HELZ SIN3A FAM216B EIF4EBP2 LPP SYNRG GRSF1 BACE1
BNC2 TENM1 BCLAF3 CUX1 ARHGEF6 HS2ST1 MED12L TMEM242 MCTP2 DDA1 BTRC ERMN PAG1 ZNF507 SOX6 QKI TLN2 RORA RICTOR SEC14L5 PKIA JDP2 SPPL3 TNRC6B TNRC6C
CYP19A1 WSCD1 C11orf87 CADM2 PPM1E RSBN1 SLITRK4 FOXN3 SLC35E1 UBN2 LPGAT1 POU2F1 NUFIP2 TMEM268 VPS53 SESTD1 ZBTB43 CREBZF LIN28A CXADR NFIB CELF1 USF3 SHANK2 PHIP
KCTD15 RIMOC1 SP1 SPRY4 MR1 GPRIN3 RIMS4 TANC2
